Organism: Saccharomyces cerevisiae S288C
Source: Saccharomyces Genome Database phenotype annotations

Genes whose perturbation gives this phenotype (8):
- CKA2 (casein kinase 2 catalytic subunit CKA2): null, classical genetics, sensitivity further increased with the addition of 5 mM nicotinamide PMID:26329457
- DBF2 (serine/threonine-protein kinase DBF2): null, classical genetics, sensitivity further increased with the addition of 5 mM nicotinamide PMID:26329457
- KSS1 (mitogen-activated serine/threonine-protein kinase KSS1): null, classical genetics, sensitivity further increased with the addition of 5 mM nicotinamide PMID:26329457
- PDE2 (3',5'-cyclic-nucleotide phosphodiesterase PDE2): null, classical genetics PMID:26329457
- PKP1 (protein kinase PKP1): null, classical genetics PMID:26329457
- PMP3 (Pmp3p): null, classical genetics, sodium chloride (1.3M), increased sensitivity to Na+ relative to wt PMID:39245192
- SIR2 (NAD-dependent histone deacetylase SIR2): null, classical genetics PMID:26329457
- YCK2 (serine/threonine protein kinase YCK2): null, classical genetics PMID:26329457

Phenotype: ionic stress resistance: decreased (sodium(1+))
Parent terms: is a ionic stress resistance: decreased
